# linoleic acid metabolic process (GO:0043651)

Organism: Mus musculus
Source: miEAA, GO Annotations indirect mature

microRNAs (12):
mmu-miR-3059-5p, mmu-miR-1896, mmu-miR-370-3p, mmu-miR-181b-1-3p, mmu-miR-129-2-3p, mmu-miR-3064-5p, mmu-miR-3085-3p, mmu-miR-3071-5p, mmu-miR-129-1-3p, mmu-miR-124-3p, mmu-miR-5046, mmu-miR-3473c
